Organism: Homo sapiens
Source: Enrichr library GTEx Tissues V8 2023
Set type: genes expressed above or below average in a tissue or tissue sample
Resource: https://gtexportal.org/home/

Up-regulated or higher (100):
- AK5 (adenylate kinase 5)
- APC (APC regulator of Wnt signaling pathway)
- ASPHD1 (aspartate beta-hydroxylase domain containing 1)
- B3GAT1 (beta-1,3-glucuronyltransferase 1)
- B3GAT2 (beta-1,3-glucuronyltransferase 2)
- BCAN (brevican)
- BHLHE22 (basic helix-loop-helix family member e22)
- C1QL2 (complement C1q like 2)
- CABP7 (calcium binding protein 7)
- CACNG3 (calcium voltage-gated channel auxiliary subunit gamma 3)
- CACNG8 (calcium voltage-gated channel auxiliary subunit gamma 8)
- CAMK2A (calcium/calmodulin dependent protein kinase II alpha)
- CCDC85B (coiled-coil domain containing 85B)
- CNIH2 (cornichon family AMPA receptor auxiliary protein 2)
- CNIH3 (cornichon family AMPA receptor auxiliary protein 3)
- CNTN5 (contactin 5)
- COPS9 (COP9 signalosome subunit 9)
- CPLX2 (complexin 2)
- CPNE6 (copine 6)
- CTXN1 (cortexin 1)
- DEAF1 (DEAF1 transcription factor)
- DGKZ (diacylglycerol kinase zeta)
- DLG2 (discs large MAGUK scaffold protein 2)
- DLGAP3 (DLG associated protein 3)
- DOK6 (docking protein 6)
- ELFN2 (extracellular leucine rich repeat and fibronectin type III domain containing 2)
- EPHA5 (EPH receptor A5)
- FEZF2 (FEZ family zinc finger 2)
- FGF1 (fibroblast growth factor 1)
- FGF13 (fibroblast growth factor 13)
- FIBCD1 (fibrinogen C domain containing 1)
- FKBP1B (FKBP prolyl isomerase 1B)
- FOXD4L6 (forkhead box D4 like 6)
- FXYD7 (FXYD domain containing ion transport regulator 7)
- GRIA1 (glutamate ionotropic receptor AMPA type subunit 1)
- GRIA3 (glutamate ionotropic receptor AMPA type subunit 3)
- HIPK2 (homeodomain interacting protein kinase 2)
- HRK (harakiri, BCL2 interacting protein)
- HSD11B1L (hydroxysteroid 11-beta dehydrogenase 1 like)
- HTR1A (5-hydroxytryptamine receptor 1A)
- IDS (iduronate 2-sulfatase)
- JPH3 (junctophilin 3)
- KCNG2 (potassium voltage-gated channel modifier subfamily G member 2)
- KCNH3 (potassium voltage-gated channel subfamily H member 3)
- KCNK4 (potassium two pore domain channel subfamily K member 4)
- KCNMB2 (potassium calcium-activated channel subfamily M regulatory beta subunit 2)
- KCNN1 (potassium calcium-activated channel subfamily N member 1)
- LY6H (lymphocyte antigen 6 family member H)
- MAP3K10 (mitogen-activated protein kinase kinase kinase 10)
- MAS1 (MAS1 proto-oncogene, G protein-coupled receptor)
- MMP17 (matrix metallopeptidase 17)
- MPPED1 (metallophosphoesterase domain containing 1)
- MTURN (maturin, neural progenitor differentiation regulator homolog)
- NANOS3 (nanos C2HC-type zinc finger 3)
- NCS1 (neuronal calcium sensor 1)
- NELL2 (neural EGFL like 2)
- NEUROD6 (neuronal differentiation 6)
- NEUROG3 (neurogenin 3)
- NKX6-2 (NK6 homeobox 2)
- NOS1AP (nitric oxide synthase 1 adaptor protein)
- NPTXR (neuronal pentraxin receptor)
- NSMF (NMDA receptor synaptonuclear signaling and neuronal migration factor)
- OLIG1 (oligodendrocyte transcription factor 1)
- OLIG2 (oligodendrocyte transcription factor 2)
- OPALIN (oligodendrocytic myelin paranodal and inner loop protein)
- OR4F29 (olfactory receptor family 4 subfamily F member 29)
- PAIP2B (poly(A) binding protein interacting protein 2B)
- PDE6B (phosphodiesterase 6B)
- PEX5L (peroxisomal biogenesis factor 5 like)
- PHACTR3 (phosphatase and actin regulator 3)
- PIK3R2 (phosphoinositide-3-kinase regulatory subunit 2)
- PLPP4 (phospholipid phosphatase 4)
- PLPPR3 (phospholipid phosphatase related 3)
- PLPPR4 (phospholipid phosphatase related 4)
- PLPPR5 (phospholipid phosphatase related 5)
- PPM1E (protein phosphatase, Mg2+/Mn2+ dependent 1E)
- PPP1R9B (protein phosphatase 1 regulatory subunit 9B)
- PRKCG (protein kinase C gamma)
- PRR18 (proline rich 18)
- PSD (pleckstrin and Sec7 domain containing)
- PSRC1 (proline and serine rich coiled-coil 1)
- QDPR (quinoid dihydropteridine reductase)
- RAB11FIP4 (RAB11 family interacting protein 4)
- RAPGEF4 (Rap guanine nucleotide exchange factor 4)
- RASL10A (RAS like family 10 member A)
- RTP5 (receptor transporter protein 5 (putative))
- SCN3B (sodium voltage-gated channel beta subunit 3)
- SEMA6B (semaphorin 6B)
- SEZ6L (seizure related 6 homolog like)
- SHANK1 (SH3 and multiple ankyrin repeat domains 1)
- SHC3 (SHC adaptor protein 3)
- SHTN1 (shootin 1)
- SLC17A7 (solute carrier family 17 member 7)
- SLCO1A2 (solute carrier organic anion transporter family member 1A2)
- SNPH (syntaphilin)
- ST6GALNAC5 (ST6 N-acetylgalactosaminide alpha-2,6-sialyltransferase 5)
- STUM (stum, mechanosensory transduction mediator homolog)
- TMEM160 (transmembrane protein 160)
- TNR (tenascin R)
- TPPP (tubulin polymerization promoting protein)

Set: Brain - Hippocampus Female 50-59
